acetaldehyde metabolic process
Drosophila melanogaster, Gene Ontology annotations

The chemical reactions and pathways involving acetaldehyde, a colorless, flammable liquid intermediate in the metabolism of alcohol.

Identifier: GO:0006117
Synonyms: acetaldehyde metabolism; ethanal metabolic process; ethanal metabolism
Parent terms: is a aldehyde metabolic process
Aspect: biological process
Evidence codes: IMP mutant phenotype

Genes annotated directly (5):
- Adh (Alcohol dehydrogenase): involved in, IMP
- Aldh (Aldehyde dehydrogenase): involved in, IMP
- AOX3 (Aldehyde oxidase 3): involved in, IMP PMID:24737760
- CrzR (Corazonin receptor): involved in, IMP PMID:24489834
- Crz (Corazonin): involved in, IMP PMID:24489834
